Organism: Rattus norvegicus
Source: Gene Ontology annotations
Aspect: biological process
Evidence codes: ISO sequence orthology

Genes annotated directly (1):
- Hmbox1 (homeobox containing 1): involved in, ISO

GO term: telomere-telomerase complex assembly
The aggregation, arrangement and bonding together of a set of components to form a telomere-telomerase complex.
Identifier: GO:1905324
Synonyms: telomere-telomerase complex formation
Parent terms: is a protein-DNA complex assembly; part of telomere organization
